microRNA set: sarcoplasmic reticulum lumen (GO:0033018)
Species: Homo sapiens
Database: miEAA, GO Annotations indirect mature

microRNAs (20):
- hsa-miR-128-3p
- hsa-miR-1305
- hsa-miR-148b-3p
- hsa-miR-19b-3p
- hsa-miR-26b-5p
- hsa-miR-335-3p
- hsa-miR-335-5p
- hsa-miR-3606-3p
- hsa-miR-3974
- hsa-miR-4639-3p
- hsa-miR-4761-5p
- hsa-miR-491-3p
- hsa-miR-498-5p
- hsa-miR-501-3p
- hsa-miR-502-3p
- hsa-miR-513a-3p
- hsa-miR-513c-3p
- hsa-miR-561-5p
- hsa-miR-6845-3p
- hsa-miR-7703
